GO term: chromatin
Organism: Saccharomyces cerevisiae S288C
Source: Gene Ontology annotations
Aspect: cellular component
Evidence codes: IBA biological aspect of ancestor; IC inferred by curator; IDA direct assay; IEA electronic annotation; IMP mutant phenotype; IPI physical interaction; NAS non-traceable author statement
The ordered and organized complex of DNA, protein, and sometimes RNA, that forms the chromosome.
Identifier: GO:0000785
Parent terms: is a cellular anatomical structure; part of chromosome
Child terms with annotated genes: histone acetyltransferase complex (49); nucleosome (18); euchromatin (9); heterochromatin (17); nucleolar chromatin (4); Swi5-Sfr1 complex (2); HULC complex (2); Set3 complex (8); FACT complex (2); CENP-A containing chromatin (4); Rpd3L-Expanded complex (26); Snt2C complex (3); SWI/SNF superfamily-type complex (61); Sin3-type complex (21); HDA1 complex (3)

Genes annotated directly (120):
- SWC7 (Swc7p): located in, IDA PMID:24034246
- SWI3 (Swi3p): located in, NAS PMID:28249159
- SWR1 (chromatin-remodeling protein SWR1): located in, IDA PMID:24034246
- VPS75 (Vps75p): is active in, IBA | located in, IDA PMID:17344218; IDA PMID:21463458
- ISW1 (chromatin-remodeling ATPase ISW1): is active in, IBA | located in, IEA
- SWI4 (SBF complex DNA-binding subunit SWI4): located in, IDA PMID:12464632
- RGM1 (Rgm1p): located in, IDA PMID:19372386; IDA PMID:21206489
- TPK1 (cAMP-dependent protein kinase catalytic subunit TPK1): located in, IDA PMID:26403272
- SAS2 (histone acetyltransferase): located in, IDA PMID:11731479
- NPL6 (Npl6p): located in, NAS PMID:12183366
- YAF9 (YEATS domain-containing protein YAF9): located in, IDA PMID:24034246
- SWP82 (Swp82p): located in, NAS PMID:28249159
- CDC7 (serine/threonine protein kinase CDC7): located in, IDA PMID:10508166
- NFI1 (SUMO ligase NFI1): is active in, IBA | located in, IDA PMID:16204216
- RTT109 (H3 histone acetyltransferase RTT109): located in, IDA PMID:21463458
- RSC1 (RSC subunit protein RSC1): located in, NAS PMID:12183366
- STH1: is active in, IBA | located in, NAS PMID:12183366
- RNH1 (RNA-DNA hybrid ribonuclease): is active in, IMP PMID:41236927
- RSC6 (Rsc6p): located in, NAS PMID:12183366
- RAD9 (chromatin-binding protein RAD9): located in, IDA PMID:17721446; IMP PMID:17721446
- SAS5 (Sas5p): located in, IDA PMID:11731479; IEA
- RAD18 (E3 ubiquitin-protein ligase RAD18): located in, IDA PMID:10880451
- RSC3 (Rsc3p): located in, NAS PMID:12183366
- EUC1 (Euc1p): located in, IDA PMID:31015336
- SCH9 (serine/threonine protein kinase SCH9): located in, IDA PMID:17568771
- TAF14 (TATA-binding protein-associated factor TAF14): located in, NAS PMID:28249159; IEA
- VPS72 (Vps72p): located in, IDA PMID:24034246
- TOS8 (Tos8p): located in, IDA PMID:12464632
- REV7 (Rev7p): located in, IDA PMID:16546083
- ARP7 (Arp7p): located in, NAS PMID:12183366; NAS PMID:28249159
- ROX1 (Rox1p): located in, IC PMID:10446242; IC PMID:10487921; IC PMID:7565763; IC PMID:8413209
- RSC9 (Rsc9p): located in, NAS PMID:12183366
- BCY1 (cAMP-dependent protein kinase regulatory subunit BCY1): located in, IDA PMID:26403272
- RAD26 (DNA-dependent ATPase RAD26): located in, IDA PMID:11859374
- YHI9 (Yhi9p): located in, IDA PMID:31323700
- ESA1 (NuA4 histone acetyltransferase complex catalytic subunit ESA1): is active in, IBA | located in, IDA PMID:10911987
- SNF2 (SWI/SNF catalytic subunit SNF2): is active in, IBA | located in, NAS PMID:28249159
- YOX1 (Yox1p): located in, IDA PMID:12464632; IEA
- ACT1 (actin): located in, IDA PMID:24034246
- SWI1 (Swi1p): located in, NAS PMID:28249159
- TPK2 (cAMP-dependent protein kinase catalytic subunit TPK2): located in, IDA PMID:26403272
- SIZ1 (SUMO ligase SIZ1): is active in, IBA | located in, IDA PMID:16204216
- IFH1 (Ifh1p): located in, IDA PMID:15620355
- POG1 (Pog1p): located in, IDA PMID:12464632
- SWC3 (Swc3p): located in, IDA PMID:24034246
- ARP6 (Arp6p): located in, IDA PMID:24034246
- HTL1 (Htl1p): located in, NAS PMID:12183366
- RAD6 (E2 ubiquitin-conjugating protein RAD6): located in, IDA PMID:14752010
- KAE1 (tRNA N6-adenosine threonylcarbamoyltransferase): located in, IDA PMID:16874308
- ULP2 (SUMO protease ULP2): located in, IDA PMID:30575729
- ARP9 (Arp9p): located in, NAS PMID:12183366; NAS PMID:28249159
- RLF2 (Rlf2p): is active in, IBA | located in, IDA PMID:25602519
- MIG3 (Mig3p): located in, IDA PMID:19680226
- RTT103 (Rtt103p): located in, IDA PMID:15565157
- FUN30 (DNA-dependent ATPase FUN30): is active in, IDA PMID:39613969; IBA
- IMD2 (IMP dehydrogenase IMD2): located in, IDA PMID:20097157
- LDB7 (Ldb7p): located in, NAS PMID:12183366
- SNF5 (Snf5p): located in, NAS PMID:28249159
- DOT5 (thioredoxin peroxidase DOT5): is active in, IDA PMID:42423308
- RVB2 (RuvB family ATP-dependent DNA helicase reptin): located in, IDA PMID:24034246
- RSC30 (Rsc30p): located in, NAS PMID:12183366
- SET5 (S-adenosylmethionine-dependent methyltransferase): located in, IDA PMID:22343720
- PCC1: located in, IDA PMID:16874308
- YAP5 (Yap5p): located in, IDA PMID:12464632
- SIS2 (phosphopantothenoylcysteine decarboxylase complex subunit SIS2): located in, IDA PMID:7705654
- SLD3 (Sld3p): is active in, IBA | located in, IDA PMID:11296242
- TOS4 (Tos4p): located in, IDA PMID:12464632
- POB3 (FACT complex subunit POB3): located in, IDA PMID:10413469
- GON7: located in, IDA PMID:16874308
- RRD1 (peptidylprolyl isomerase RRD1): located in, IDA PMID:21129186
- CLF1 (Clf1p): located in, IDA PMID:11973290
- RSC58 (Rsc58p): located in, NAS PMID:12183366
- SNF12 (Snf12p): is active in, IMP PMID:28249159 | located in, NAS PMID:28249159
- SAS4 (Sas4p): located in, IDA PMID:11731479
- SPT5 (transcription elongation factor SPT5): is active in, IDA PMID:35102600
- SRM1 (Ran guanyl-nucleotide exchange factor): located in, IDA PMID:16365162
- REB1 (DNA-binding protein REB1): located in, IC PMID:2204808; IC PMID:2361590; IEA
- SNF11 (Snf11p): located in, NAS PMID:28249159
- FPR4 (peptidylprolyl isomerase FPR4): is active in, IBA | located in, IDA PMID:14981505; IDA PMID:16959570
- BRE1 (E3 ubiquitin-protein ligase BRE1): located in, IDA PMID:12876294
- SWC5 (Swc5p): located in, IDA PMID:24034246
- REV1 (deoxycytidyl transferase): located in, IDA PMID:16546083
- DBF4 (protein serine/threonine kinase activating protein DBF4): located in, IDA PMID:10508166
- ECO1 (Eco1p): is active in, IBA | located in, IDA PMID:9990856
- LIN1 (U5 snRNP complex subunit LIN1): located in, IDA PMID:12402242
- GTR2 (Gtr2p): located in, IDA PMID:18258182
- SCC4 (cohesin-loading factor complex subunit SCC4): located in, IDA PMID:10882066; IDA PMID:25173104; IPI PMID:26038942
- MGA1 (Mga1p): located in, IDA PMID:16449570
- TYE7 (Tye7p): is active in, IBA | located in, IDA PMID:12464632
- SCC2 (cohesin-loading factor complex subunit SCC2): located in, IDA PMID:25173104; IPI PMID:26038942; IDA PMID:9990856
- NRS1 (Nrs1p): is active in, IDA PMID:35239649
- YHP1 (Yhp1p): located in, IDA PMID:12464632; IEA
- SFH1 (Sfh1p): located in, NAS PMID:12183366
- CHD1 (chromatin-remodeling ATPase CHD1): is active in, IBA | located in, IDA PMID:12504018; IDA PMID:12682017
- MYG1 (Myg1p): located in, IDA PMID:31323700
- ARP4 (Arp4p): located in, IDA PMID:10436015; IDA PMID:24034246
- HMO1 (Hmo1p): located in, IDA PMID:16612005; IDA PMID:17646381
- BDF1 (chromatin-binding protein BDF1): is active in, IDA PMID:34056863; IBA | located in, IDA PMID:24034246; IDA PMID:7791775
- HTZ1 (histone H2AZ): located in, IDA PMID:11081628; IDA PMID:11090616
- VPS71 (Vps71p): located in, IDA PMID:24034246
- MCM1 (transcription factor MCM1): located in, IDA PMID:12473677
- RTT102 (Rtt102p): located in, NAS PMID:12183366; NAS PMID:28249159
- LIF1 (Lif1p): located in, IDA PMID:10679327
- CHL1 (DNA helicase): located in, IMP PMID:24086532
- PLM2 (Plm2p): located in, IDA PMID:12464632
- CMR1 (Cmr1p): located in, IDA PMID:22367945
- CRF1 (Crf1p): located in, IDA PMID:15620355
- RSC8 (Rsc8p): located in, NAS PMID:12183366
- HCM1 (Hcm1p): located in, IDA PMID:12464632
- DEF1 (DNA damage-responsive RNA polymerase-degradation factor DEF1): located in, IDA PMID:11859374
- IXR1 (DNA-binding transcription repressor IXR1): located in, IDA PMID:19807692
- SWC4 (Swc4p): located in, IDA PMID:24034246
- YTA7: is active in, IDA PMID:34471130 | located in, IDA (coincident with SO:0001217) PMID:22156209; IEA
- RVB1 (RuvB family ATP-dependent DNA helicase pontin): located in, IDA PMID:24034246
- RAD5 (DNA helicase RAD5): located in, IDA PMID:10880451
- SPT16 (chromatin-remodeling protein SPT16): located in, IDA PMID:10413469
- SNF6 (Snf6p): located in, NAS PMID:28249159
- RSC4 (Rsc4p): located in, NAS PMID:12183366
- HHO1 (histone H1): located in, IMP PMID:15878177; IDA PMID:22586276
- FHL1 (Fhl1p): located in, IDA PMID:15620355; IDA PMID:15692568

Genes annotated directly: is active in, IBA (32):
- PDS5 (sister chromatid cohesion factor PDS5)
- SIN3 (transcriptional regulator SIN3)
- SDD4 (Sdd4p)
- RPH1 (Rph1p)
- NAP1 (histone chaperone NAP1)
- SAS3 (histone acetyltransferase)
- TDA9 (Tda9p)
- SNT1 (Snt1p)
- ASF1 (nucleosome assembly factor ASF1)
- BDF2 (Bdf2p)
- GIS1 (histone demethylase GIS1)
- MOT3 (Mot3p)
- RAD24 (Rad24p)
- CSS1 (Css1p)
- NRG1 (transcriptional regulator NRG1)
- ECM5 (Ecm5p)
- ADY3 (Ady3p)
- YGR067C (uncharacterized protein)
- RSF2 (Rsf2p)
- SET2 (histone methyltransferase SET2)
- FPR3 (peptidylprolyl isomerase FPR3)
- JHD2 (histone demethylase)
- ISW2 (DNA translocase)
- HMS1 (Hms1p)
- HIR1 (Hir1p)
- ADR1 (DNA-binding transcription factor ADR1)
- NRG2 (Nrg2p)
- DCC1 (Dcc1p)
- HIR2 (Hir2p)
- IRR1 (cohesin subunit IRR1)
- IRC5 (putative ATPase)
- SMC2 (condensin subunit SMC2)

Genes annotated directly: located in, IEA (8):
PHO23 SPT4 NSI1 YPL216W ITC1 HST1 SIR2 YNG1

Complexes and other annotated entities (13):
- BRE1 E3 ubiquitin-protein ligase complex: located in, IMP PMID:29058668
- Chromatin assembly factor 1 complex: located in, IC PMID:30239791
- ISW2 chromatin remodeling complex: located in, IDA PMID:17491017
- MutSgamma meiotic recombination complex: is active in, IDA PMID:38124392
- RAD26-DEF1 stalled RNAPII response complex: located in, IDA PMID:11859374
- RSC chromatin remodelling complex, variant RSC1: located in, IC PMID:12183366; NAS PMID:12183366
- RSC chromatin remodelling complex, variant RSC2: located in, IC PMID:12183366
- RTT109 (H3 histone acetyltransferase RTT109): located in, IDA PMID:21463458
- SAS acetyltransferase complex: is active in, IDA PMID:11731479; IDA PMID:9094309
- SCC2-SCC4 cohesin loader complex: located in, IPI PMID:26038942
- Sir2-3-4 silent chromatin complex: located in, IDA PMID:9122169
- SWI/SNF chromatin remodelling complex: located in, NAS PMID:28249159
- Swr1 chromatin remodelling complex: located in, IDA PMID:24034246

Further genes annotated to more specific terms (118):
ADA2 AHC1 AHC2 ARP10 ARP5 ARP8 ASH1 CAC2 CDC73 CPR1 CSE4 CTI6 CTR9 DEP1 DLS1 DOT1 DOT6 DPB3 DPB4 EAF1 EAF3 EAF5 EAF6 EAF7 EPL1
FOB1 FUN19 GCN5 GRC3 HAT1 HAT2 HDA1 HDA2 HDA3 HFI1 HHF1 HHF2 HHT1 HHT2 HIF1 HOS2 HOS4 HPA2 HST4 HTA1 HTA2 HTB1 HTB2 IES1 IES2
IES3 IES4 IES5 IES6 INO80 IOC2 IOC3 IOC4 MEI5 MSI1 NAN1 NGG1 NHP10 NTO1 NUR1 ORC2 PAF1 PDP3 RCO1 RIO1 RPD3 RSC2 RTF1 RTG2 RXT2
RXT3 SAE3 SAP30 SDS3 SET3 SET4 SGF11 SGF29 SGF73 SIF2 SIR3 SNT2 SPT20 SPT3 SPT6 SPT7 SPT8 STB1 STB2 STB6 SUS1 SWD3 TAF10 TAF12 TAF5
TAF6 TAF9 THP3 TOD6 TRA1 UBP8 UME1 UME6 UTP10 UTP15 UTP5 UTP8 UTP9 WTM1 WTM2 YJR084W YNG2 YOR338W
